# TG(22:4(7Z,10Z,13Z,16Z)/18:3(9Z,12Z,15Z)/22:5(7Z,10Z,13Z,16Z,19Z))

Organism: Homo sapiens
Source: Harmonizome dataset HMDB Metabolites of Enzymes
Set type: metabolite
Association: protein-metabolite associations by manual literature curation
Measurement: association by literature curation

Genes (34):
- APOA1 (apolipoprotein A1)
- APOA4 (apolipoprotein A4)
- APOA5 (apolipoprotein A5)
- APOB (apolipoprotein B)
- APOC3 (apolipoprotein C3)
- APOE (apolipoprotein E)
- CD36 (CD36 molecule (CD36 blood group))
- CEL (carboxyl ester lipase)
- CES1 (carboxylesterase 1)
- CETP (cholesteryl ester transfer protein)
- CPT1A (carnitine palmitoyltransferase 1A)
- CPT1B (carnitine palmitoyltransferase 1B)
- CPT2 (carnitine palmitoyltransferase 2)
- DGAT1 (diacylglycerol O-acyltransferase 1)
- DGAT2 (diacylglycerol O-acyltransferase 2)
- LIPA (lipase A, lysosomal acid type)
- LIPC (lipase C, hepatic type)
- LIPE (lipase E, hormone sensitive type)
- LIPF (lipase F, gastric type)
- LIPG (lipase G, endothelial type)
- LPL (lipoprotein lipase)
- MGLL (monoglyceride lipase)
- MOGAT1 (monoacylglycerol O-acyltransferase 1)
- MOGAT2 (monoacylglycerol O-acyltransferase 2)
- MOGAT3 (monoacylglycerol O-acyltransferase 3)
- MTTP (microsomal triglyceride transfer protein)
- P4HB (prolyl 4-hydroxylase subunit beta)
- PLB1 (phospholipase B1)
- PNLIP (pancreatic lipase)
- PNLIPRP1 (pancreatic lipase related protein 1)
- PNLIPRP2 (pancreatic lipase related protein 2 (gene/pseudogene))
- PNPLA3 (patatin like domain 3, 1-acylglycerol-3-phosphate O-acyltransferase)
- PNPLA4 (patatin like domain 4, phospholipase and triacylglycerol lipase)
- SLC27A1 (solute carrier family 27 member 1)

Link: http://www.hmdb.ca/metabolites/HMDB54853
